# BHTOH-QM

Organism: Homo sapiens
Source: Harmonizome dataset CTD Gene-Chemical Interactions
Set type: chemical
Association: gene-chemical associations by manual literature curation
Measurement: association by literature curation

Genes (19):
- HSP90AB1 (heat shock protein 90 alpha family class B member 1)
- HSP90B1 (heat shock protein 90 beta family member 1)
- HDLBP (high density lipoprotein binding protein)
- ANXA3 (annexin A3)
- PHGDH (phosphoglycerate dehydrogenase)
- ACTN2 (actinin alpha 2)
- EEF1A1 (eukaryotic translation elongation factor 1 alpha 1)
- HNRNPA2B1 (heterogeneous nuclear ribonucleoprotein A2/B1)
- TPM3 (tropomyosin 3)
- CCT8 (chaperonin containing TCP1 subunit 8)
- PDIA3 (protein disulfide isomerase family A member 3)
- PRDX2 (peroxiredoxin 2)
- STIP1 (stress induced phosphoprotein 1)
- ENO1 (enolase 1)
- ACTG1 (actin gamma 1)
- LGALS1 (galectin 1)
- HSPA8 (heat shock protein family A (Hsp70) member 8)
- TPI1 (triosephosphate isomerase 1)
- HSP90AA1 (heat shock protein 90 alpha family class A member 1)

Link: http://ctdbase.org/detail.go?type=chem&acc=C110172
